Organism: Sus scrofa
Source: Gene Ontology annotations
Aspect: cellular component
Evidence codes: IDA direct assay; IEA electronic annotation; ISS sequence or structural similarity

Genes annotated directly (3):
- MIOX (myo-inositol oxygenase): located in, IDA PMID:11716759
- KEAP1 (kelch like ECH associated protein 1): located in, ISS; IEA
- MT3 (metallothionein 3): located in, ISS

Genes annotated directly: located in, IEA (9):
- AGL (amylo-alpha-1, 6-glucosidase, 4-alpha-glucanotransferase)
- GYS1 (glycogen synthase 1)
- HAP1 (huntingtin associated protein 1)
- HDAC6 (histone deacetylase 6)
- HTT (huntingtin)
- PRNP (prion protein)
- SNCA (synuclein alpha)
- SQSTM1 (sequestosome 1)
- WDFY3 (WD repeat and FYVE domain containing 3)

Further genes annotated to more specific terms (21):
NXF1, UBD, NUB1, NUP98, ATXN3, UBQLN1, CLU, PABPN1, NUP153, WSB1, ATXN1, LRRK2, HERPUD1, PSEN1, EPS15, RGPD4, SLF1, ARIH1, TPR, ATF4, STUB1

GO term: inclusion body
A discrete intracellular part formed of aggregated molecules such as proteins or other biopolymers.
Identifier: GO:0016234
Parent terms: is a intracellular anatomical structure
Child terms with annotated genes: aggresome (6); nuclear inclusion body (10); Lewy body (7); neurofibrillary tangle (1)
